# Retinol metabolism

Organism: Rattus norvegicus
Source: Wikipathways, Enrichment Map gene sets

Genes (33):
Rarb Abcg8 Npc1l1 Rdh10 Rlbp1 Dhrs3 Sult2b1 Rbp7 Adh4 Aldh1a3 Rxrg Aldh1a1 Cyp26a1 Lpl Cyp26b1 Rdh12 Adh5 Cd36 Rara Cyp2e1 Rxra Rxrb Rbp4 Rpe65 Lrat
Crabp2 Retsat Scarb1 Cd36l1 Abcg5 Bco1 Sult1a1 Adh1c

Identifier: WP1297
